Retinoic acid receptor RXR-beta (RXRB)
Therapeutic Target Database, successful target

Gene: RXRB
Synonyms: Retinoid X receptor beta; Nuclear receptor subfamily 2 group B member 2; NR2B2
Class: Nuclear hormone receptor
Function: Retinoic acid receptors bind as heterodimers to their target response elements in response to their ligands, all-trans or 9-cis retinoic acid, and regulate gene expression in various biological processes. The RAR/RXR heterodimers bind to the retinoic acid response elements (RARE). Receptor for retinoic acid.

Drugs by highest clinical status
Approved: Alitretinoin (agonist)
Investigative: AGN-34 (inhibitor); LG100754 (antagonist)
